pupal endocuticle
Drosophila melanogaster, FlyBase phenotype annotations (phenotypic class, or the anatomical structure affected)

The middle layer of the procuticle of the pupa, that forms after the pupal molt. It is composed of chitin, and it has a lighter pigmentation and less dense structure than the exocuticle. This layer is only found in pupa.

Identifier: FBbt:00004974
Parent terms: is a cuticle layer; part of procuticle; part of pupal cuticle

Genes whose perturbation gives this phenotype (5):
- dpy (dumpy): dpy<lv1> PMID:15657084
- ftz-f1 (ftz transcription factor 1): ftz-f1<hs.PM> (heat sensitive) PMID:11060234
- pio (piopio): pio<V132> PMID:15657084
- pot (papillote): pot<P14> PMID:15657084
- Sec61beta (Sec61 beta subunit): Sec61β<14448> (embryonic stage) PMID:10564656
